Organism: Xenopus laevis
Source: Xenbase phenotype annotations

Genes whose perturbation gives this phenotype (2):
- fzd7.L (frizzled class receptor 7 L homeolog): morpholino injection PMID:23562607
- fzd7.S (frizzled class receptor 7 S homeolog): morpholino injection PMID:23562607

Phenotype: obsolete abnormally edematous pharyngeal region
Identifier: XPO:0115714
